Organism: Homo sapiens
Source: Harmonizome dataset HMDB Metabolites of Enzymes
Set type: metabolite
Association: protein-metabolite associations by manual literature curation
Measurement: association by literature curation

Genes (34):
- APOA1 (apolipoprotein A1)
- APOA4 (apolipoprotein A4)
- APOA5 (apolipoprotein A5)
- APOB (apolipoprotein B)
- APOC3 (apolipoprotein C3)
- APOE (apolipoprotein E)
- CD36 (CD36 molecule (CD36 blood group))
- CEL (carboxyl ester lipase)
- CES1 (carboxylesterase 1)
- CETP (cholesteryl ester transfer protein)
- CPT1A (carnitine palmitoyltransferase 1A)
- CPT1B (carnitine palmitoyltransferase 1B)
- CPT2 (carnitine palmitoyltransferase 2)
- DGAT1 (diacylglycerol O-acyltransferase 1)
- DGAT2 (diacylglycerol O-acyltransferase 2)
- LIPA (lipase A, lysosomal acid type)
- LIPC (lipase C, hepatic type)
- LIPE (lipase E, hormone sensitive type)
- LIPF (lipase F, gastric type)
- LIPG (lipase G, endothelial type)
- LPL (lipoprotein lipase)
- MGLL (monoglyceride lipase)
- MOGAT1 (monoacylglycerol O-acyltransferase 1)
- MOGAT2 (monoacylglycerol O-acyltransferase 2)
- MOGAT3 (monoacylglycerol O-acyltransferase 3)
- MTTP (microsomal triglyceride transfer protein)
- P4HB (prolyl 4-hydroxylase subunit beta)
- PLB1 (phospholipase B1)
- PNLIP (pancreatic lipase)
- PNLIPRP1 (pancreatic lipase related protein 1)
- PNLIPRP2 (pancreatic lipase related protein 2 (gene/pseudogene))
- PNPLA3 (patatin like domain 3, 1-acylglycerol-3-phosphate O-acyltransferase)
- PNPLA4 (patatin like domain 4, phospholipase and triacylglycerol lipase)
- SLC27A1 (solute carrier family 27 member 1)

Gene set: TG(20:0/18:3(9Z,12Z,15Z)/18:3(6Z,9Z,12Z))
Link: http://www.hmdb.ca/metabolites/HMDB46087
